microRNA set: filopodium membrane (GO:0031527)
Species: Mus musculus
Database: miEAA, GO Annotations indirect mature

microRNAs (88):
mmu-miR-329-3p, mmu-miR-466h-5p, mmu-miR-467f, mmu-miR-7023-3p, mmu-miR-10b-5p, mmu-miR-10a-5p, mmu-miR-124-3p, mmu-miR-466f-3p, mmu-miR-362-3p, mmu-miR-7b-5p, mmu-miR-301b-3p, mmu-miR-1195, mmu-miR-669e-5p, mmu-miR-3065-5p, mmu-miR-1960, mmu-miR-431-5p, mmu-miR-425-5p, mmu-miR-149-5p, mmu-miR-669c-3p, mmu-miR-466i-5p, mmu-miR-136-5p, mmu-miR-152-3p, mmu-miR-382-5p, mmu-miR-1968-5p, mmu-miR-665-3p,
mmu-miR-7018-3p, mmu-miR-3089-5p, mmu-miR-223-3p, mmu-miR-31-5p, mmu-miR-466d-5p, mmu-miR-759, mmu-miR-7068-3p, mmu-miR-15b-5p, mmu-miR-324-3p, mmu-miR-466k, mmu-miR-195a-5p, mmu-miR-706, mmu-miR-1199-5p, mmu-miR-27a-3p, mmu-miR-673-5p, mmu-miR-1190, mmu-miR-694, mmu-let-7b-5p, mmu-miR-3108-5p, mmu-miR-494-3p, mmu-miR-466n-5p, mmu-miR-148a-3p, mmu-miR-1843b-5p, mmu-miR-3082-5p, mmu-miR-30e-5p,
mmu-miR-139-5p, mmu-miR-3074-2-3p, mmu-miR-466m-5p, mmu-miR-148b-3p, mmu-miR-16-5p, mmu-miR-17-5p, mmu-miR-497a-5p, mmu-miR-322-5p, mmu-miR-804, mmu-miR-214-3p, mmu-miR-15a-5p, mmu-miR-210-3p, mmu-miR-27b-3p, mmu-miR-466f, mmu-miR-466j, mmu-miR-5135, mmu-miR-297a-5p, mmu-miR-9-5p, mmu-miR-24-3p, mmu-miR-1906, mmu-miR-466l-5p, mmu-miR-546, mmu-miR-764-3p, mmu-miR-339-5p, mmu-miR-466q,
mmu-miR-1894-3p, mmu-miR-1894-5p, mmu-miR-669m-5p, mmu-miR-466i-3p, mmu-miR-206-3p, mmu-miR-340-5p, mmu-miR-1194, mmu-miR-883a-5p, mmu-miR-761, mmu-miR-181a-5p, mmu-miR-539-5p, mmu-miR-1907, mmu-miR-677-5p
